# ILsoVR

Organism: Caenorhabditis elegans
Source: Alliance of Genome Resources curated wild-type expression

Inner labial socket

Genes expressed here (11):
- wrt-6 (Warthog protein 6 N-product): (Nematoda Life Stage, in situ reporter) PMID:10523520
- lev-8 (AcetylCholine Receptor): (Nematoda Life Stage, in situ reporter) PMID:15773900
- dpy-31 (Zinc metalloproteinase dpy-31): (Nematoda Life Stage, in situ reporter) PMID:20109220
- npr-10 (G-protein coupled receptors family 1 profile domain-containing protein): (Nematoda Life Stage, in situ reporter) PMID:34465863
- pnc-1 (nicotinamidase): (Nematoda Life Stage, in situ reporter) PMID:24753121
- inx-13 (Innexin): (Nematoda Life Stage, in situ reporter) PMID:19621339
- itx-1 (InTestinal NeureXin-like): (Nematoda Life Stage, in situ reporter) PMID:21055481
- inx-12 (Innexin-12): (Nematoda Life Stage, in situ reporter) PMID:19621339
- inx-8 (Innexin-8): (Nematoda Life Stage, in situ reporter) PMID:19621339
- ets-4 (Transcription factor ets-4): (Nematoda Life Stage, in situ reporter) PMID:11175356
- ptr-10 (SSD domain-containing protein): (Nematoda Life Stage, in situ reporter) PMID:18508862

Identifier: WBbt:0004501
Parent terms: is a IL socket cell; part of IL sensillum ventral right; part of anterior ganglion (ant)
